Transcription factor: PAX4 (paired box 4)
Species: Homo sapiens
Database: ChEA3 tissue library, osteoblast
Content: genes co-expressed with the factor in samples of this tissue

Co-expressed genes (300):
RP3-477O4.5, SUMO2P6, SNX18P4, RP11-475I24.1, TPSG1, MED15P8, CTD-3051L14.13, RP11-347C12.8, AC007312.3, SFT2D3, RP11-366M4.17, SAP18P2, PCDHA6, RPS4Y2, SH2D1A, KRT18P3, TFAP2B, SFRP2, NF1P8, ETDB, RPS2P7, RP11-710M11.1, RP11-419C19.1, BNIP3P9, GPR25,
MESTP4, HERC2P11, E2F6P4, GZMM, RP11-429P3.2, RASA4CP, RP11-1223D19.5, SPINK7, CDC27P2, RP11-250H24.6, OR5B12, KCTD9P2, ST6GAL2, POM121L8P, MTND1P14, FOXB2, AC010900.2, DNM3, AC104131.1, PRB4, DCLRE1CP1, WDR72, YTHDF1P1, CYP2C8, MTCO1P55,
RP11-220D10.1, MBL2, PCDHA3, PXYLP1, IL25, TMEM125, CEACAMP1, RP4-800M22.4, PBX2P1, FAR2P4, MIA, PCDHA5, AL008723.1, MTATP6P19, RPL21P107, OR8D2, AZGP1P2, FABP5P14, BBOX1, PANX3, RP11-190G13.4, AP000619.5, PCDHB15, RP11-46B11.2, CBLL2,
RP11-216L13.17, OR8G2P, RPLP0P1, YBX3P1, CTD-3131K8.1, PTH, POLR2CP1, MAB21L2, RP11-89C3.2, CTC-461H2.2, CYP46A4P, GS1-541M1.2, OR8D1, RP11-775E10.1, DPRXP6, GS1-388B5.1, OR8Q1P, RP3-497J21.1, RP11-222O23.1, ELOCP29, LAMP3, RP11-549L6.2, RP11-498D10.8, ADAD2, CTC-260E6.7,
AC073310.4, CRIPTOP2, NPY1R, BBS10, OR1B1, CACNA1H, TAS2R10, CTD-2538A21.1, GCNT2P1, RP4-580O19.2, NDST3, CTA-313A17.5, MTCO1P30, ZNF177, KRTAP5-5, GPC3, OMD, CLRN1, RP11-435I3.1, EXOC3L2, SEPTIN7P3, TLL1, TLR9, CTD-3141N22.1, FOXD4L5,
AC083862.6, ALOX15, GP1BB, RP11-1134I14.6, MTCO3P40, TSPYL6, ALOX5AP, POTEF, SOX18, PCDH12, IGFL2, RP11-126O22.10, RP11-96J15.1, EVX2, SPATA31F1, RP11-402J6.3, PCDHA14, RAB1C, AC006262.11, RP5-966M1.5, METTL24, NLRP2, OR10D1P, GLRA4, RP11-45H22.2,
BMS1P9, CEACAMP5, RP11-187C18.4, CDC42P1, GLYATL1P1, ARHGAP36, RPS4XP15, OR2A14, RPS10P28, CMA1, RP11-21G15.1, RP11-432B6.3, INPP5F, CTD-2544L4.1, SINHCAFP1, IMPG2, FGFBP2, MTCO2P11, PCDHB2, OR6E1P, RP11-9D8.1, MTCO2P30, CASP12, GPR26, TRIL,
RP11-439I14.1, IGKV3OR2-268, RPL21P75, FMO6P, FBXW11P1, PRELP, MRPL50P2, ATP1B1, OR9N1P, F2RL2, RP11-560B16.5, NRG3, TPST2P1, RP5-1147A1.2, RPL7AP56, OR8G5, AC010091.1, SLC9D1, PACRG, PCDHA8, RP11-719C20.1, MMP23A, ZSCAN1, RP11-106M7.4, RP11-778D9.9,
PPP1R3C, TAF9BP1, SPACA5, RP11-555H23.1, CYS1, RP11-548K12.8, OR51E1, DCAF8L2, COL6A5, RP11-66N11.6, HTRA3, IFITM5, AC026348.1, WNT9A, CT47A12, RP11-621K7.1, MYO15B, CCDC121, MMRN1, RP11-212D19.5, RBP2, OR8B10P, CDON, TAS2R3, TTC24,
UNC5CL, RP11-457D20.2, LAYN, PTH1R, IFNW1, FAM194C, RP11-330C7.4, HACD2, SPINK5, SPDYE8, RP11-288C17.1, NR2E1, AC003002.4, RP11-754I20.3, HNRNPA1P51, RP11-462H3.2, RP11-126O22.11, CDX1, ABC12-47964100C23.1, EXOC2, NEU4, RNF224, RP11-295D4.7, NKX6-2, CHAT,
CHD5, ARL2BPP2, AC115617.2, VWA5A, FCN2, RP4-725G10.3, ADARB2, SYTL5, RP11-381O7.3, VWA5B2, CLUHP4, DTHD1, CPNE5, FAM161B, BNIP3P4, ZDBF2, CTAGE6, PTCD2P2, RP11-401N16.2, ABCC6P2, ZDHHC11, CNTNAP4, GAS2L2, RP11-263K4.1, FBLL1,
RBMXL3, ALG1L2, RP11-89B16.2, PPP3R2, FIBIN, RP11-689J19.1, OR9A4, SPATC1, NDUFA3P1, POTEI, RP11-339B21.8, ZNF461, SPNS3, SNAPC3, AC108039.3, RP11-30P6.1, CTD-3222D19.2, RP6-127F18.2, ADPRHL1, SYNPO, CICP22, POGLUT2P1, TBC1D3K, PCSK1N, TAS2R6P
